MP_ABNORMAL_EGG_CYLINDER_SIZE
Mus musculus, MSigDB 2026.2.Mm, Mammalian Phenotype Ontology

anomaly in the average size of the transient cup-like structure of the epiblast that consists of a single layer of embryonic cells

Exact source: MP:0014584

Members (60):
Skic3, Taf13, Ipo11, Actr8, Ylpm1, Dolk, Snrnp40, Uqcr10, Isca1, Timm22, Sepsecs, Exosc1, Hars2, Mrpl44, Eipr1, Tpk1, Prmt1, Clpx, Paxip1, Mars2, Sdhaf2, Fgfr1, Ska2, Washc4, Ext2,
Dsp, Mrpl22, Ap2s1, Wdr25, Cenpo, Mrpl41, Glrx3, Borcs6, Arfrp1, 2310011J03Rik, Ndufa9, Mtpap, Efl1, Tomm70a, Ramac, Fastkd5, Mtx2, Bmpr2, Smad2, Hlcs, Ndufs8, Mob4, Ddx59, Hhex, Fgf4,
Ndufa11, Rps27, B4gat1, Nup54, Rab11a, Mrps18c, Bcs1l, Ccdc93, Mrpl3, Htt
